Organism: Homo sapiens
Source: MSigDB 2026.2.Hs, GO cellular component

Members (7):
GNB5, GUCA1A, GUCA1ANB-GUCA1A, GUCA1B, RD3, RGS9, SLC24A4

Gene set: GOCC_CONE_PHOTORECEPTOR_OUTER_SEGMENT
cone photoreceptor outer segment
Exact source: GO:0120199
